# PMC5189935-pmed.1002201.s013.xlsx-HR-HER2- Deletion-12Q24 23 ERBB2

Organism: Homo sapiens
Source: Enrichr library Rummagene kinases
Set type: gene sets mined from supplementary tables of open-access papers
Resource: https://rummagene.com/

Genes (986):
A2M, AAAS, AACS, ABCB9, ABCC9, ABCD2, ABTB3, ACACB, ACAD10, ACADS, ACKR5, ACRBP, ACSM4, ACSS3, ACTR6, ACVR1B, ACVRL1, ADAMTS20, ADCY6, ADGRD1, ADIPOR2, AEBP2, AGAP2, AICDA, AKAP3,
ALDH1L2, ALDH2, ALG10, ALG10B, ALKBH2, ALX1, AMDHD1, AMHR2, AMIGO2, AMN1, ANAPC5, ANAPC7, ANKLE2, ANKRD13A, ANKRD33, ANKRD52, ANKS1B, ANO2, ANO4, ANO6, ANP32D, APAF1, APOBEC1, APOF, APOLD1,
APPL2, AQP2, AQP5, AQP6, ARF3, ARHGAP9, ARHGDIB, ARHGEF25, ARID2, ARL1, ARL6IP4, ARPC3, ART4, ASB8, ASCL1, ASCL4, ASIC1, ATF1, ATF7, ATF7IP, ATG101, ATN1, ATP23, ATP2A2, ATP2B1,
ATP5F1B, ATP5MC2, ATP6V0A2, ATXN2, ATXN7L3B, AVIL, AVPR1A, B3GNT4, B4GALNT1, B4GALNT3, BAZ2A, BBS10, BCAT1, BCDIN3D, BCL2L14, BCL7A, BEST3, BHLHE41, BICD1, BICDL1, BIN2, BLOC1S1, BLTP3B, BMAL2, BORCS5,
BRAP, BRI3BP, BTG1, C1QL4, C1R, C1RL, C1S, C2CD5, C3AR1, CABP1, CACNA1C, CACNA2D4, CACNB3, CALCOCO1, CAMKK2, CAND1, CAPRIN2, CAPS2, CAPZA3, CBX5, CCDC184, CCDC38, CCDC59, CCDC60, CCDC62,
CCDC63, CCDC77, CCDC91, CCDC92, CCER1, CCND2, CCNT1, CCT2, CD163, CD27, CD4, CD63, CD69, CD9, CDCA3, CDK17, CDK2, CDK4, CDKN1B, CELA1, CEP290, CEP83, CERS5, CFAP251, CFAP73,
CHD4, CHFR, CHPT1, CHST11, CIT, CKAP4, CLEC12A, CLEC12B, CLEC1A, CLEC1B, CLEC2D, CLEC4A, CLEC4C, CLEC4D, CLEC4E, CLEC6A, CLEC7A, CLEC9A, CLIP1, CLSTN3, CMAS, CMKLR1, CNOT2, CNPY2, CNTN1,
COL2A1, COPS7A, COPZ1, COQ10A, COQ5, CORO1C, COX14, COX6A1, COXFA4L2, CPM, CPNE8, CPSF6, CRACR2A, CRADD, CREBL2, CRY1, CS, CSAD, CSRNP2, CSRP2, CTDSP2, CUX2, CYP27B1, DAO, DAZAP2,
DBX2, DCN, DCP1B, DCTN2, DDIT3, DDN, DDX11, DDX11L8, DDX12P, DDX23, DDX47, DDX51, DDX54, DDX55, DENND5B, DENR, DERA, DGKA, DHH, DHX37, DIABLO, DIP2B, DNAH10, DNAI7, DNAJC14,
DNAJC22, DNM1L, DPPA3, DPY19L2, DPY19L2P1, DPY19L2P2, DRAM1, DRC10, DRC2, DTX1, DTX3, DUSP16, DUSP6, DYNLL1, DYRK2, DYRK4, E2F7, EEA1, EEF1AKMT3, EID3, EIF2B1, EIF4B, ELK3, EMG1, EMP1,
ENDOU, ENO2, EP400, EPS8, EPYC, ERBB3, ERC1, ERGIC2, ERP27, ERP29, ESPL1, ESYT1, ETFBKMT, ETFRF1, ETNK1, ETV6, FAABTP, FAIM2, FAM186A, FAM186B, FAM216A, FAM222A, FAM234B, FAM90A1, FAM90A10,
FAM90A12, FAM90A13, FAM90A14, FAM90A15, FAM90A16, FAM90A17, FAM90A18, FAM90A19, FAM90A20, FAM90A22, FAM90A23, FAM90A24, FAM90A26, FAM90A27P, FAM90A2P, FAM90A5, FAM90A7, FAM90A8, FAM90A9, FAR2, FBRSL1, FBXL14, FBXO21, FBXW8, FGD4,
FGD6, FGF23, FGF6, FGFR1OP2, FICD, FIGNL2, FKBP11, FKBP4, FMNL3, FOXJ2, FOXM1, FOXN4, FRS2, FZD10, GABARAPL1, GABARAPL3, GALNT4, GALNT6, GALNT9, GAPDH, GAS2L3, GATC, GCN1, GDF11, GDF3,
GIT2, GLI1, GLIPR1, GLIPR1L1, GLIPR1L2, GLS2, GLT1D1, GLT8D2, GLTP, GNB3, GNPTAB, GNS, GOLGA3, GOLT1B, GPD1, GPN3, GPR162, GPR19, GPR84, GPRC5A, GPRC5D, GRIN2B, GRIP1, GSG1, GTF2H3,
GTSF1, GUCY2C, GXYLT1, GYS2, H1-7, H2AJ, H4C1, H4C11, H4C12, H4C13, H4C14, H4C15, H4C16, H4C2, H4C3, H4C4, H4C5, H4C6, H4C8, H4C9, HAL, HCAR1, HCAR2, HCAR3, HCFC2,
HDAC7, HEBP1, HECTD4, HELB, HIGD1C, HIP1R, HMGA2, HNF1A, HNRNPA1, HNRNPA1L2, HNRNPA1L3, HOXC10, HOXC11, HOXC12, HOXC13, HOXC4, HOXC5, HOXC6, HOXC8, HOXC9, HPD, HRK, HSD17B6, HSP90B1, HSP90B2P,
HSPB8, HVCN1, IAPP, IFFO1, IFNG, IFT81, IGF1, IGFBP6, IKBIP, IKZF4, IL22, IL23A, IL31, ING4, INHBC, INHBE, INTS13, IPO8, IQSEC3, IRAG2, IRAK3, IRAK4, ISCU, ITFG2, ITGA5,
ITGA7, ITGB7, ITPR2, KANSL2, KCNA1, KCNA5, KCNA6, KCNC2, KCNH3, KCNJ8, KCNMB4, KCTD10, KDM2B, KDM5A, KERA, KICS2, KIF21A, KIF5A, KITLG, KLHL42, KLRB1, KLRC1, KLRC2, KLRC4, KLRC4-KLRK1,
KLRD1, KLRG1, KLRK1, KMT5A, KNTC1, KRAS, KRR1, KRT1, KRT18, KRT2, KRT4, KRT5, KRT6A, KRT6B, KRT6C, KRT7, KRT71, KRT72, KRT73, KRT74, KRT75, KRT76, KRT77, KRT78, KRT79,
KRT8, KRT80, KRT81, KRT82, KRT83, KRT84, KRT85, KRT86, KSR2, LAG3, LALBA, LARP4, LDHB, LEMD3, LETMD1, LGR5, LHX5, LIMA1, LIN7A, LLPH, LMBR1L, LMNTD1, LMO3, LPAR5, LPCAT3,
LRIG3, LRP1, LRP6, LRRC10, LRRC23, LRRC43, LRRIQ1, LRRK2, LRTM2, LTA4H, LTBR, LUM, LYZ, M6PR, MAGOHB, MANSC1, MANSC4, MAP1LC3B, MAP1LC3B2, MAP3K12, MAPKAPK5, MARCHF9, MBD6, MCRS1, MDM2,
MED13L, MED21, METAP2, METTL1, METTL25, MFAP5, MGAT4C, MGP, MGST1, MIP, MLEC, MLF2, MLXIP, MMAB, MMP17, MMP19, MON2, MORN3, MPHOSPH9, MRPL42, MRPL51, MRPS35, MSI1, MSRB3, MTERF2,
MTRFR, MVK, MYBPC1, MYF5, MYF6, MYG1, MYL2, MYL6, MYL6B, MYO1A, MYO1H, NAA25, NAB2, NABP2, NACA, NANOG, NANOGP1, NANOGP8, NAP1L1, NAV3, NCAPD2, NCKAP1L, NCKAP5L, NCOR2, NDUFA12,
NDUFA9, NECAP1, NEDD1, NELL2, NEMP1, NEUROD4, NFE2, NFYB, NINJ2, NOC4L, NOP2, NOPCHAP1, NOS1, NPFF, NR1H4, NR2C1, NR4A1, NRIP2, NT5DC3, NTF3, NTN4, NTS, NUAK1, NUDT4, NUP107,
NUP37, NXPH4, OAS1, OAS2, OAS3, OASL, OGFOD2, OLR1, OR10AD1, OR10P1, OR6C1, OR6C2, OR6C3, OR6C6, OR6C65, OR6C70, OR6C74, OR6C75, OR6C76, OR9K2, ORAI1, ORMDL2, OS9, OSBPL8, OTOGL,
P2RX2, P2RX4, P2RX7, P3H3, PA2G4, PAH, PAN2, PARP11, PARPBP, PAWR, PCBP2, PCED1B, PDE1B, PDE3A, PDE6H, PDZRN4, PEBP1, PEX5, PFDN5, PFKM, PGAM5, PHB2, PHC1, PHETA1, PHLDA1,
PIANP, PIK3C2G, PIP4K2C, PITPNM2, PIWIL1, PKP2, PLA2G1B, PLBD1, PLBD2, PLCZ1, PLEKHA5, PLEKHG6, PLXNC1, PMCH, PMCHL1, PMCHL2, PMEL, POC1B, POC1B-GALNT4, POLE, POLR3B, POP5, POU6F1, PPFIA2, PPFIBP1,
PPHLN1, PPM1H, PPP1CC, PPP1R12A, PPP1R1A, PPTC7, PRB1, PRB2, PRB3, PRB4, PRDM4, PRH1, PRH2, PRICKLE1, PRIM1, PRKAB1, PRKAG1, PRMT8, PRPF40B, PRPH, PRR13, PSMD9, PTGES3, PTHLH, PTMS,
PTPN11, PTPN6, PTPRB, PTPRO, PTPRQ, PTPRR, PUS1, PUS7L, PWP1, PXMP2, PXN, PYM1, PYROXD1, PZP, R3HDM2, RAB21, RAB35, RAB3IP, RAB5B, RACGAP1, RAD51AP1, RAD52, RAD9B, RAN, RAP1B,
RAP1BL, RAPGEF3, RARG, RASAL1, RASSF3, RASSF8, RASSF9, RBM19, RBMS2, RDH16, RDH5, RECQL, REP15, RERG, RERGL, RESF1, RFC5, RFLNA, RFX4, RHEBL1, RHNO1, RHOF, RIC8B, RILPL1, RILPL2,
RIMBP2, RIMKLB, RITA1, RND1, RNF10, RNF34, RNF41, RNFT2, RPAP3, RPH3A, RPL6, RPLP0, RPLP0P6, RPS26, RPS26P11, RSRC2, RXYLT1, SARNP, SART3, SAXO6, SBNO1, SCAF11, SCARB1, SCN8A, SCNN1A,
SCYL2, SDR9C7, SDS, SDSL, SELPLG, SENP1, SETD1B, SFSWAP, SH2B3, SHMT2, SINHCAF, SIRT4, SLC11A2, SLC15A4, SLC15A5, SLC16A7, SLC17A8, SLC25A3, SLC2A13, SLC2A14, SLC2A3, SLC35E3, SLC38A1, SLC38A2, SLC38A4,
SLC39A5, SLC41A2, SLC48A1, SLC4A8, SLC5A8, SLC61A1, SLC6A12, SLC6A13, SLC6A15, SLC8B1, SLCO1A2, SLCO1B1, SLCO1B3, SLCO1B7, SLCO1C1, SMAGP, SMARCC2, SMARCD1, SMCO2, SMCO3, SMUG1, SNRNP35, SNRPF, SOAT2, SOCS2,
SOX5, SP1, SP7, SPATS2, SPIC, SPPL3, SPRING1, SPRYD3, SPRYD4, SPSB2, SPX, SRGAP1, SRRM4, SRSF9, SSH1, SSPN, ST8SIA1, STAB2, STAC3, STAT2, STAT6, STK38L, STRAP, STX2, STYK1,
SUDS3, SUOX, SVOP, SYCP3, SYT1, SYT10, TAC3, TAFA2, TAMALIN, TAOK3, TAPBPL, TARBP2, TAS2R10, TAS2R13, TAS2R14, TAS2R19, TAS2R20, TAS2R30, TAS2R31, TAS2R33, TAS2R36, TAS2R42, TAS2R43, TAS2R45, TAS2R46,
TAS2R50, TAS2R7, TBC1D15, TBC1D30, TBK1, TBX3, TBX5, TCHP, TCP11L2, TCTN1, TCTN2, TDG, TEAD4, TESC, TESPA1, TFCP2, THAP2, TIGAR, TIMELESS, TM7SF3, TMBIM4, TMBIM6, TMCC3, TMED2, TMEM106C,
TMEM116, TMEM117, TMEM119, TMEM120B, TMEM132B, TMEM132C, TMEM132D, TMEM233, TMEM263, TMEM52B, TMPO, TMPRSS12, TMTC1, TMTC2, TMTC3, TNFRSF1A, TNS2, TPCN1, TPH2, TPI1, TRAFD1, TRHDE, TRIAP1, TROAP, TRPV4,
TSFM, TSPAN11, TSPAN31, TSPAN8, TSPAN9, TUBA1A, TUBA1B, TUBA1C, TULP3, TWF1, TXNRD1, UBC, UBE2N, UBE2NL, UBE3B, ULK1, UNC119B, UNG, UQCC6, USP15, USP30, USP44, USP5, UTP20, VAMP1,
VDR, VEZT, VPS29, VPS33A, VPS37B, VSIG10, VWF, WASHC3, WASHC4, WBP11, WIF1, WNK1, WNT1, WNT10B, WNT5B, WSB2, WSCD2, XPOT, YAF2, YARS2, YBX3, YEATS4, ZBTB39, ZC3H10, ZCCHC8,
ZCRB1, ZDHHC17, ZFC3H1, ZNF268, ZNF384, ZNF385A, ZNF484, ZNF605, ZNF641, ZNF664, ZNF740

Study: PMC5189935
